Organism: Caenorhabditis elegans
Source: WormBase anatomy annotations

Genes expressed here (17):
- aakb-1 (5'-AMP-activated protein kinase subunit beta-1): WBPaper00044832
- aakg-5 (CBS domain-containing protein): WBPaper00044832
- cap-1 (F-actin-capping protein subunit alpha): WBPaper00065093
- cgt-1 (Ceramide glucosyltransferase 1): WBPaper00038174
- cgt-3 (Ceramide glucosyltransferase 3): WBPaper00038174
- dlc-1 (Dynein light chain 1, cytoplasmic): WBPaper00044144; WBPaper00058717
- F08B12.4 (uncharacterized protein): uncertain, WBPaper00036040
- hlh-30 (Helix-loop-helix protein 30): WBPaper00042262
- ifa-4 (Intermediate filament protein ifa-4): WBPaper00054672 | enriched, WBPaper00065841
- ifc-2 (IF rod domain-containing protein;Intermediate Filament, C;Intermediate filament protein ifc-2): WBPaper00054672; WBPaper00056896; WBPaper00059330 | enriched, WBPaper00065841
- manf-1 (Mesencephalic astrocyte-derived neurotrophic factor homolog): WBPaper00055101
- mom-2 (Protein mom-2): WBPaper00043969
- num-1 (Numb-related protein 1;PID domain-containing protein): WBPaper00004638
- pcs-1 (Glutathione gamma-glutamylcysteinyltransferase): WBPaper00024493; WBPaper00036020
- pha-4 (Defective pharyngeal development protein 4): WBPaper00003068
- sma-1 (Spectrin beta chain): WBPaper00066745
- str-94 (Seven TM Receptor): uncertain, WBPaper00053510

Genes expressed here: enriched, WBPaper00065841 (198):
abt-4, acd-4, aex-5, asp-4, asp-8, B0205.13, B0205.14, btb-16, C04C11.1, C04C3.9, C06B8.2, C06B8.7, C07A4.3, C07E3.3, C08E8.4, C08F11.13, C11D2.3, C14A4.7, C15H11.16, C16B8.3, C18A3.10, C18D4.12, C18E9.5, C18E9.9, C25F9.11,
C32F10.4, C33H5.13, C34F6.11, C34H4.1, C39H7.4, C46H11.2, C49A9.4, C49A9.5, C49A9.6, C49A9.9, C49G7.7, C50B8.5, C50B8.6, C54F6.20, cdr-2, clc-1, clc-14, clc-19, clc-20, cld-9, clec-233, clec-74, cpr-3, cyp-25A2, dhs-20,
dhs-3, elt-3, exc-14, F07C3.9, F07G6.10, F08G2.5, F09C8.1, F10C2.3, F13B6.2, F13B6.3, F14B6.6, F14B8.5, F14B8.6, F14D2.19, F14H3.15, F19B10.14, F22E5.1, F22H10.3, F28A12.10, F35E12.6, F35E12.9, F39E9.1, F41H10.5, F46B3.14, F46G10.1,
F53A9.6, F53A9.7, F53A9.8, F53B2.8, F54D1.6, F55B12.2, F55C12.19, F56C3.8, F59A3.13, faah-1, fbxa-105, fbxa-14, fbxa-156, fbxa-157, fbxa-219, fbxa-29, fbxa-31, fbxa-33, fbxa-59, fbxa-60, fbxa-80, fbxa-85, fbxa-87, fbxa-88, fbxa-89,
fbxa-91, fip-3, fut-1, gcp-2.2, gpa-17, grl-12, gst-13, gst-22, gst-6, gtnt-10, H10D12.2, H20E11.1, hic-1, igeg-2, inx-20, irg-1, itx-1, K04G11.3, K08D8.12, K08D8.4, K08D8.6, K10G4.3, K11H12.4, kola-1, lec-10,
lec-11, lec-8, lec-9, linc-40, M01A8.1, M02H5.8, mab-3, nex-3, nhr-115, nhr-210, nob-1, nspb-1, nspb-2, nspb-5, nspg-13, nspg-14, odd-2, otpl-3, paic-1, pcp-4, pgp-9, plc-2, pqm-1, R02D5.3, R07B7.6,
R09A1.3, rcs-1, sgk-1, snb-2, srp-8, T04F3.4, T07D3.4, T10B10.8, T19D12.2, T23F4.2, T25D10.1, T28F3.8, tag-244, tag-329, tag-343, tba-7, tsp-1, tsp-2, ttr-23, txt-9, ugt-24, viro-2, W02A2.9, W03D8.2, W04B5.3,
Y110A7A.21, Y113G7B.14, Y119D3B.21, Y17G7B.8, Y37H2A.14, Y38H6A.4, Y38H6C.24, Y38H6C.9, Y39B6A.1, Y41D4B.18, Y46D2A.1, Y46D2A.2, Y54G2A.52, Y69A2AL.2, Y69H2.9, Y71G12B.2, Y75B12B.3, Y82E9BL.18, Y9C9A.8, ZC239.4, zip-10, zip-12, ZK795.6

Further genes annotated to more specific terms (29):
- cdf-1 (Cation diffusion facilitator family protein 1;Zinc transporter 1)
- hsp-43 (SHSP domain-containing protein)
- R09A8.5 (Protein TEX261)
- nhr-67 (Nuclear hormone receptor family member nhr-67)
- ipla-1 (Intracellular phospholipase A1)
- nhr-154 (Nuclear hormone receptor family member nhr-154)
- tlp-1 (Zinc finger protein tlp-1)
- klp-3 (Kinesin-like protein;Kinesin-like protein klp-3)
- mrp-1 (ABC-type glutathione-S-conjugate transporter)
- inx-6 (Innexin-6)
- dyn-1 (Dynamin)
- inx-11 (Innexin;Innexin-11)
- nhr-153 (Nuclear hormone receptor family member nhr-153)
- ipla-7 (PNPLA domain-containing protein)
- pdf-1 (Pigment dispersing factor homolog pdf-1)
- H10E21.1 (Transposase)
- nud-2 (Protein nud-2)
- nhr-207 (Nuclear receptor)
- wrt-5 (Warthog protein 5)
- F55G1.6 (RING-CH-type domain-containing protein)
- C14A4.12 (Phosphatidylinositol-glycan biosynthesis class W protein)
- tmem-184 (Transmembrane protein 184B)
- R12C12.6 (TMEM9 protein;Transmembrane protein 9)
- apl-1 (Amyloid-beta-like protein)
- inx-17 (Innexin-17)
- nhr-208 (Nuclear Hormone Receptor family)
- fkh-9 (Forkhead transcription factor fkh-9)
- pdf-2 (Pigment dispersing factor homolog pdf-2)
- nhx-8 (Sodium/hydrogen exchanger)

Structure: rectal valve cell
cell that forms intestinal-rectal valve.
Identifier: WBbt:0005797
Parent terms: is a epithelial cell; part of rectum
Child terms with annotated genes: virR (38); virL (234)
